Organism: Homo sapiens
Source: Orphanet rare diseases and associated genes

Associated genes (2):
- KCNQ3 (potassium voltage-gated channel subfamily Q member 3): disease-causing germline mutation(s), PMID:24851285 PMID:24375629
- KCNQ2 (potassium voltage-gated channel subfamily Q member 2): disease-causing germline mutation(s), PMID:20437616 PMID:24375629

Disease: Self-limited neonatal epilepsy
A rare genetic epilepsy syndrome characterized by seizures onset typically in the first week of life, in otherwise healthy newborns, and usually resolving within the first year of life.
Identifier: ORPHA:1949
Parent terms: is a Neurological channelopathy of the central nervous system due to a genetic potassium channel defect; is a Neonatal/infantile-onset epilepsy syndrome
